GO term: N-methyltransferase activity
Species: Xenopus laevis
Database: Gene Ontology annotations
Description: Catalysis of the transfer of a methyl group to the nitrogen atom of an acceptor molecule.
Identifier: GO:0008170
Parent terms: is a methyltransferase activity
Child terms with annotated genes: rRNA (adenine-N6,N6-)-dimethyltransferase activity (3); phosphoethanolamine N-methyltransferase activity (2); phosphatidyl-N-methylethanolamine N-methyltransferase activity (1); mRNA 5'-cap (guanine-N7-)-methyltransferase activity (1); phosphatidylethanolamine N-methyltransferase activity (1); nicotinamide N-methyltransferase activity (1); rRNA (adenine-N6-)-methyltransferase activity (1); arginine N-methyltransferase activity (13); lysine N-methyltransferase activity (56); protein-L-histidine N-tele-methyltransferase activity (3); protein-glutamine N-methyltransferase activity (3); histamine N-methyltransferase activity (2); protein-L-histidine N-pros-methyltransferase activity (2); tRNA (guanine(26)-N2)-dimethyltransferase activity (3)
Aspect: molecular function
Evidence codes: IDA direct assay; IEA electronic annotation

Genes annotated directly (2):
- prmt1.L (protein arginine methyltransferase 1 L homeolog): enables, IDA PMID:16214893; IEA
- prmt1.S (protein arginine methyltransferase 1 S homeolog): enables, IDA PMID:12466543; IEA

Genes annotated directly: enables, IEA (5):
setd3.S prmt8.S hnmt.L hnmt.S setd3.L

Further genes annotated to more specific terms (84):
antkmt.L, atpsckmt.S, camkmt.L, carm1.S, carm1l.L, dimt1.L, dot1l.L, dot1l.S, eef1akmt1.S, eef1akmt2.S, eef1akmt3.L, ehmt1.L, ehmt2.L, etfbkmt.S, ezh1.L, ezh1.S, ezh2.L, ezh2.S, fbl.S, hemk1.L, hemk2.L, kmt2a.L, kmt2a.S, kmt2b.L, kmt2c.S,
kmt2d.L, kmt5a.L, kmt5a.S, kmt5b.L, kmt5b.S, kmt5c.L, kmt5c.S, mettl13.S, mettl18.S, mettl25b.L, mettl9.L, mettl9.S, ndufaf7.S, nnmt.L, nsd1.L, nsd1.S, nsd2.L, nsd2.S, nsd3.L, pemt.L, pmt.L, pmt.S, prdm2.S, prdm6.L, prdm6.S,
prmt2.L, prmt3.S, prmt5.L, prmt5.S, prmt6.S, prmt7.L, prmt9.L, rnmt.L, setd1a.L, setd1a.S, setd1b.L, setd1b.S, setd2.L, setd4.L, setd6.L, setd7.L, setdb1.L, setdb1.S, setdb2.S, smyd1.L, smyd2.L, smyd2.S, smyd5.L, suv39h1.L, suv39h1.S,
suv39h2.L, suv39h2.S, tfb1m.L, trmt1.L, trmt1.S, trmt1l.S, XB5904899.L, XB5913776.L, zcchc4.S
